AF.CN.AML vs BAALCKO
Homo sapiens, Enrichr library Enrichr Users Contributed Lists 2020

Set type: gene lists contributed by users
Resource: https://maayanlab.cloud/Enrichr

Genes (592):
TMSB4X, E2F5, STAC3, PIK3R1, MRPS6, COL24A1, VANGL2, MTMR10, THBD, CREBZF, PARP8, ME1, SLC4A1, NLRP1, ENO2, SOX4, TMEM86B, COL6A3, LIMS1, CIITA, HDAC4, ATG16L2, PDLIM5, MTMR12, MS4A6E,
TPM1, JPT2, ARL4A, S1PR1, PLA2G7, LILRA3, OPTN, TGIF2, APOBR, ARHGEF12, CLCN3, EFNA1, CSMD2, GADD45G, HTATSF1, OPHN1, FAT4, MTCL1, CLEC4A, PCDH20, BEST1, SYNM, NISCH, SH3BP4, MAN2B2,
ARG2, HILPDA, TSPAN5, RPS6KA2, LIN28A, HLA-DRB5, AHR, SIDT2, HIP1R, GFOD1, SLC37A1, FAM13B, FOLR2, FSTL1, MTFR1, EGF, MYLK, LINGO1, LRRC37A2, GPR162, BTN2A1, STRA6, HLA-DRA, LOX, GP6,
NFKBID, PYCARD, PLEKHG5, SLC5A6, CTDSPL, OGFRL1, SLC35D3, NID2, IKZF4, FMNL1, TSPAN33, CLMN, NINJ1, C1QA, SAT2, DNAJC6, VAMP1, POGK, KLF5, PKIA, GJC1, PMP22, PPP1R9A, LILRA2, LRRN2,
RBPMS2, FUT1, AGGF1, RELL1, OLFML2B, SPNS3, PDLIM2, SHROOM4, EIF5, HLA-DRB1, ERP29, UBR3, STOM, NLK, SGK1, IDNK, ADGRV1, ALDH3B1, AQP1, CYTH4, GJA4, RAB30, HLA-DRB4, SLC17A7, DNM3,
SMPDL3A, APLP1, SERPINB8, SLC2A1, IGSF6, CXCL6, LIPE, COL4A2, TMEM64, FBXL4, WASF1, IPO7, LIMD1, SLFN11, MFNG, LYSMD1, LILRB2, KLF6, IL6ST, MYBPH, CIDEB, KDELR3, PGF, TOMM40L, OARD1,
CLIP1, IRX3, SLC7A8, LY86, CR1L, PROS1, RAB37, EGR3, SH3PXD2A, KLF2, PTGER2, PLCB4, PTPRH, JPH4, PSD3, HLA-DRB3, SLC26A6, DPEP2, HLX, RASGRP3, DLAT, NCF1, NCF1B, IER3, HLA-DMA,
TMEM176B, CYBC1, TOX, HCK, DPP4, LAT, TBXA2R, SLC43A2, JCAD, CD4, TNFRSF10B, APOBEC3B, TECTA, EFS, NIPA1, NUB1, ADAP2, CNTRL, CASZ1, CALD1, FBLN1, MPEG1, ARRB1, BCL9, OSCAR,
ST3GAL5, HCLS1, CFP, CYYR1, RGS9, BMP2K, PNPLA1, RNASE6, PLD4, CEP128, F2R, SNCA, ZMAT1, ACVRL1, SAMD14, CEP95, MFAP3L, LRRC8B, YEATS2, SEMA6C, CRKL, FGD5, TEAD2, RFX7, DCBLD2,
C1QB, MMRN1, FOSB, DENND1A, AR, P3H1, ALDH1L2, PRRG1, EPB41L4A, C2, ACLY, JMJD1C, BCL2L2, BAMBI, SMAD6, AMHR2, LURAP1L, CACHD1, AMT, SRA1, ALOX12, FNBP1L, E2F2, LILRB5, MVP,
TRIB1, FKBP1B, MAP1A, CIMAP1B, SLC11A1, OFD1, MDK, CHSY3, DGKH, DRC4, COL9A2, DTX4, KALRN, THBS1, FOXN2, FRAS1, NEURL1B, IP6K1, PDE3A, SLC25A28, DTNA, F5, LHFPL2, DUSP6, SH3BGRL2,
ACVR2A, UPP1, DAZAP2, TMEM45A, LSM6, CFD, MAPK13, FN1, RGCC, EMCN, RAB27B, MDGA1, MYCT1, ITGB7, FCGR2C, GPR161, LTF, FGD2, CA13, PLCXD1, SALL2, GAB1, CLEC10A, MRPL50, ATP8B2,
ADRA2A, SLFN13, PRKAR2B, CAVIN2, MKNK1, AGAP1, ZRSR2P1, PLBD1, TAL1, GGT7, CCDC59, GMPR, VNN1, COL4A1, GADD45B, APOBEC3G, HMGN2, PTPN14, PPM1L, NEO1, PLD3, JAML, NAIP, IFIT1, CXCL5,
TLE3, ASIC4, RGS3, NEK3, ZC3H12D, PANK1, RIPOR3, CARMIL1, TJP1, TREM1, EPC1, PCED1B, DGKI, FAM162A, PFKFB2, ADAM12, PIGZ, PTCH1, SPEF2, MED14, POFUT4, HMG20A, APOBEC3H, LARS2, NYNRIN,
PRNP, CD52, DUSP10, FGL2, RABL2A, HLA-DQB2, LGALSL, C1QC, CLCN4, DDIT4, RHAG, UNC45B, ENTPD4, TOP1MT, SHC1, TOM1L1, PLS3, SLC6A15, FCGR2A, PSMD7, RBM20, PICK1, IFT122, ZRSR2, SVIL,
SERPINI1, RABL2B, DPY19L4, FOLR3, LRRC37A3, JAG1, ADGRE5, FZD4, KIAA0040, LRRK2, SHC2, DOK6, RAB44, ZNF367, TDRP, SMN2, MLLT11, GGT5, PFDN5, AP2A2, ITPR2, PTH2R, NDRG2, FCGR2B, TSPAN9,
SHANK3, NCF1C, CDH23, CERS6, DCLRE1C, ZNF516, DPF3, SMN1, FZD7, APOBEC3D, ANK3, MYO3B, PDGFC, MRTFB, EGR2, PPP1R14A, UBXN11, MPDZ, CHST2, P2RX4, ACVR2B, PPP3R1, PRICKLE1, TMEM176A, SLC8B1,
METRNL, LTB, LILRA4, ZMYND8, BTN2A2, NCF4, LDLRAD3, HLA-DQB1, TNFRSF10D, TC2N, CCDC149, GYPE, PPM1K, PPIC, ESAM, ZNF251, ADAMTS14, ZC4H2, KLF7, FGFR3, RNF217, CPOX, GUCY1B1, FIGN, ATP8A2,
IRAK2, JAG2, ARL15, MSX1, BIN3, ETS1, NAV1, HIGD1A, TBC1D4, WWOX, MTSS1, CR1, FBXW11, ARHGAP42, GYPB, KIFC3, PIK3R5, EVI2B, ACVR1, LMTK2, LILRA1, C1RL, TNFRSF10A, RPL39, KRT19,
KLHL24, KCTD18, CD86, TRPC6, DUSP1, LRRC37B, ICAM1, CS, CD70, VASH1, F2RL2, CD300C, RIN2, PLB1, PILRB, PDP2, SLC30A5, ATP7B, MMP17, LILRA6, SEMA5A, TBCEL, SLC15A3, ISG20, ADRB2,
DMD, INKA1, ATP2C1, KHDC4, GDF15, ITPRIP, TSPAN13, KCNA3, EFNB1, FBXO25, ANKRD12, ATF2, APOBEC3F, HSPA2, BCL6, MS4A6A, KPNA6, GYPA, NES, SRSF10, SMAD4, MINDY2, PARD3, KLF4, STAB1,
NFATC4, IGF2, KDM5B, HIPK2, TMEM87B, ING2, VANGL1, VEPH1, SERPINB9, ADGRE2, AFAP1, TMEM41B, MED13L, DRP2, RAB38, CSAD, HES1, TRIM46, PHLDA3, SPRYD3, MAP3K12, TIMP3, TNFRSF10C, FCGRT, RAB3C,
XPR1, PLCH1, KIF2A, RAB11FIP1, GATAD2B, GP5, CDH1, CCDC15, NUBP1, PRSS57, TLR8, XIRP2, BTN2A3P, IFIT1B, PYROXD1, SNPH, CREB5, MCEMP1, PODXL, LAMB1, SYTL4, NCKAP1, DAAM1, RELN, LILRB1,
RGS6, HBE1, HEMGN, CPNE4, SPTB, SPTA1, LRRC75A, ACP5, HLA-DMB, VIM, LGMN, LRRC37A, HBEGF, MED12L, CD74, GAD1, PDE8B
